obesity; bmi
Homo sapiens, Harmonizome dataset GAD Gene-Disease Associations

disease cluster belonging to disease group metabolic (Genetic Association Database)

Set type: disease
Association: gene-disease associations curated from genetic association studies
Measurement: genetic association by data aggregation from genome-wide association and other genetic association studies

Genes (9):
APOA5 CDKAL1 FTO HHEX IGF2BP2 KCNJ11 PPARG SLC30A8 TCF7L2
